# BRIMONIDINE

Organism: Homo sapiens
Source: Harmonizome dataset DGIdb Drug Targets 2026
Set type: drug
Association: protein-drug associations by data aggregation and curation
Measurement: association by data aggregation

A quinoxaline derivative that has formula C11H10BrN5. (Chemical Entities of Biological Interest Ontology, CHEBI_3175)

Genes (9):
ADRA2A ADRA2B ADRA2C RGS4 HPGD KDM4E ALDH1A1 VDR EHMT2

Link: https://dgidb.org/results?searchType=drug&searchTerms=BRIMONIDINE
